Abnormal bone formation
Homo sapiens, DisGeNET, all sources

UMLS: C0231557
Class: Acquired Abnormality

Score below 0.1, mostly text-mined (12):
- TRPV4 (transient receptor potential cation channel subfamily V member 4)
- BMP2 (bone morphogenetic protein 2)
- HLA-B (major histocompatibility complex, class I, B)
- IL17A (interleukin 17A)
- KRT8 (keratin 8)
- NOTCH1 (notch receptor 1)
- PTH (parathyroid hormone)
- SLC20A2 (solute carrier family 20 member 2)
- EIF2AK3 (eukaryotic translation initiation factor 2 alpha kinase 3)
- AKR1A1 (aldo-keto reductase family 1 member A1)
- ADGRG6 (adhesion G protein-coupled receptor G6)
- MIR21 (microRNA 21)
